Organism: Canis lupus familiaris
Source: Gene Ontology annotations
Aspect: biological process
Evidence codes: IEA electronic annotation

Genes annotated directly (2):
- SLC18A2 (solute carrier family 18 member A2): involved in, IEA
- SNAP23 (synaptosome associated protein 23): involved in, IEA

GO term: histamine secretion by mast cell
The regulated release of histamine by a mast cell or group of mast cells.
Identifier: GO:0002553
Parent terms: is a histamine secretion involved in inflammatory response; is a establishment of localization in cell; is a exocytic process; part of mast cell degranulation
